GO term: histone H3R8 arginine deiminase activity
Species: Mus musculus
Database: Gene Ontology annotations
Description: Catalysis of the reaction: H2O + histone H3 L-arginyl (position 8)= histone H3 L-citrullyl (position 8) + NH4+, resulting in histone H3 citrullination at position 8.
Identifier: GO:0140796
Synonyms: H3-R8 citrullination; histone H3-R8 arginine deiminase activity; histone-arginine deiminase activity (H3-R8 specific)
Parent terms: is a histone H3 arginine deiminase activity
Aspect: molecular function
Evidence codes: IEA electronic annotation; ISO sequence orthology

Genes annotated directly (1):
- Padi4 (peptidyl arginine deiminase, type IV): enables, IEA; ISO
